Organism: Mus musculus
Source: MSigDB 2026.2.Mm, Mammalian Phenotype Ontology

Members (60):
Unk Ntrk1 Gfra3 Dll3 Maged1 Sox11 Atp11a Myo9a Sema3a Casp2 Cfap53 Setd5 Ascl1 Bdnf Sox10 Alk Coro1c Psph Gdnf Nf1 Plxna4 Artn Rpgrip1l Actn4 Bcl2l11
Ret Ssr2 Nrg1 Polb Phox2b Npy1r Smg9 Brd2 Nsun2 Erbb2 Elp1 Rala H13 Chtop Adcy9 Phox2a Sh3pxd2a Slc20a2 Kifbp Bax Ffar3 Npat Pds5b Egln3 Ngf
Hrk Creb1 Egr3 Dusp1 Ntf3 Bcl2 4933434E20Rik Erbb3 B9d2 Morc2a

Gene list: MP_ABNORMAL_SYMPATHETIC_SYSTEM_MORPHOLOGY
any structural anomaly of the part of the autonomic nervous system that innervates smooth muscle, cardiac muscle and glands and mediates the body's response to stressful situations
Exact source: MP:0001007
